GOBP_REGULATION_OF_RHO_PROTEIN_SIGNAL_TRANSDUCTION
Homo sapiens, MSigDB 2026.2.Hs, GO biological process

regulation of Rho protein signal transduction

Exact source: GO:0035023

Members (91):
- ABCA1 (ATP binding cassette subfamily A member 1)
- ABL1 (ABL proto-oncogene 1, non-receptor tyrosine kinase)
- ABL2 (ABL proto-oncogene 2, non-receptor tyrosine kinase)
- ABR (ABR activator of RhoGEF and GTPase)
- ABRA (actin binding Rho activating protein)
- ADGRG1 (adhesion G protein-coupled receptor G1)
- AKAP13 (A-kinase anchoring protein 13)
- APOA1 (apolipoprotein A1)
- APOC3 (apolipoprotein C3)
- APOE (apolipoprotein E)
- ARHGAP20 (Rho GTPase activating protein 20)
- ARHGAP30 (Rho GTPase activating protein 30)
- ARHGAP35 (Rho GTPase activating protein 35)
- ARHGDIA (Rho GDP dissociation inhibitor alpha)
- ARHGDIB (Rho GDP dissociation inhibitor beta)
- ARHGEF10 (Rho guanine nucleotide exchange factor 10)
- ARHGEF15 (Rho guanine nucleotide exchange factor 15)
- ARHGEF16 (Rho guanine nucleotide exchange factor 16)
- ARHGEF18 (Rho/Rac guanine nucleotide exchange factor 18)
- ARHGEF2 (Rho/Rac guanine nucleotide exchange factor 2)
- ARHGEF28 (Rho guanine nucleotide exchange factor 28)
- ARHGEF3 (Rho guanine nucleotide exchange factor 3)
- ARHGEF5 (Rho guanine nucleotide exchange factor 5)
- ARRB1 (arrestin beta 1)
- BCR (BCR activator of RhoGEF and GTPase)
- CCDC125 (coiled-coil domain containing 125)
- CCL19 (C-C motif chemokine ligand 19)
- CCR7 (C-C motif chemokine receptor 7)
- CDC42SE1 (CDC42 small effector 1)
- CDC42SE2 (CDC42 small effector 2)
- CHORDC1 (cysteine and histidine rich domain containing 1)
- COL3A1 (collagen type III alpha 1 chain)
- CSNK1A1 (casein kinase 1 alpha 1)
- CUL3 (cullin 3)
- DLC1 (DLC1 Rho GTPase activating protein)
- DOCK10 (dedicator of cytokinesis 10)
- DOCK11 (dedicator of cytokinesis 11)
- DOCK6 (dedicator of cytokinesis 6)
- DOCK7 (dedicator of cytokinesis 7)
- DOCK8 (dedicator of cytokinesis 8)
- DOCK9 (dedicator of cytokinesis 9)
- EPS8 (EGFR pathway substrate 8, signaling adaptor)
- EPS8L1 (EPS8 signaling adaptor L1)
- EPS8L2 (EPS8 signaling adaptor L2)
- EPS8L3 (EPS8 signaling adaptor L3)
- ERBB2 (erb-b2 receptor tyrosine kinase 2)
- F11R (F11 receptor)
- F2R (coagulation factor II thrombin receptor)
- F2RL1 (F2R like trypsin receptor 1)
- FERMT2 (FERM domain containing kindlin 2)
- FLCN (folliculin)
- FXR1 (FMR1 autosomal homolog 1)
- GPR4 (G protein-coupled receptor 4)
- GPR55 (G protein-coupled receptor 55)
- HEG1 (heart development protein with EGF like domains 1)
- ITGA3 (integrin subunit alpha 3)
- KANK1 (KN motif and ankyrin repeat domains 1)
- KANK2 (KN motif and ankyrin repeat domains 2)
- KCTD10 (potassium channel tetramerization domain containing 10)
- KCTD13 (potassium channel tetramerization domain containing 13)
- LPAR1 (lysophosphatidic acid receptor 1)
- MCF2L (MCF.2 cell line derived transforming sequence like)
- MIR21 (microRNA 21)
- MIR223 (microRNA 223)
- MYO9B (myosin IXB)
- MYOC (myocilin)
- NET1 (neuroepithelial cell transforming 1)
- NRP1 (neuropilin 1)
- OPHN1 (oligophrenin 1)
- PKP4 (plakophilin 4)
- PLXNB1 (plexin B1)
- PRAG1 (PEAK1 related, kinase-activating pseudokinase 1)
- RAC1 (Rac family small GTPase 1)
- RAF1 (Raf-1 proto-oncogene, serine/threonine kinase)
- RALBP1 (ralA binding protein 1)
- RASIP1 (Ras interacting protein 1)
- RIPOR1 (RHO family interacting cell polarization regulator 1)
- RIPOR2 (RHO family interacting cell polarization regulator 2)
- RIT2 (Ras like without CAAX 2)
- ROBO1 (roundabout guidance receptor 1)
- RTN4R (reticulon 4 receptor)
- SCAI (suppressor of cancer cell invasion)
- SEMA4D (semaphorin 4D)
- STARD13 (StAR related lipid transfer domain containing 13)
- STARD8 (StAR related lipid transfer domain containing 8)
- SYNPO2 (synaptopodin 2)
- SYNPO2L (synaptopodin 2 like)
- TAGAP (T cell activation RhoGTPase activating protein)
- TAX1BP3 (Tax1 binding protein 3)
- TEK (TEK receptor tyrosine kinase)
- TNFAIP1 (TNF alpha induced protein 1)
